C-C chemokine receptor activity
Sus scrofa, Gene Ontology annotations

Combining with a C-C chemokine and transmitting the signal from one side of the membrane to the other to initiate a change in cell activity. C-C chemokines do not have an amino acid between the first two cysteines of the characteristic four-cysteine motif.

Identifier: GO:0016493
Parent terms: is a chemokine receptor activity
Aspect: molecular function
Evidence codes: IBA biological aspect of ancestor; IEA electronic annotation

Genes annotated directly (3):
- ACKR2 (atypical chemokine receptor 2): enables, IBA; IEA
- CXCR3 (C-X-C motif chemokine receptor 3): enables, IBA; IEA
- GPR75 (G protein-coupled receptor 75): enables, IBA; IEA

Genes annotated directly: enables, IEA; IBA (7):
CCR1 CCR2 CCR4 CCR5 CCR6 CCR8 CCR9

Genes annotated directly: enables, IEA (4):
CCR10, CCR3, MAS1, CCR7

Genes annotated directly: enables, IBA (11):
A0A5G2QVF6, ACKR3, BDKRB2, CCRL2, CX3CR1, CXCR4, CXCR5, CXCR6, GPR25, LOC100124654, LOC100515345
